Disease: McLeod syndrome
Species: Xenopus tropicalis
Database: Alliance of Genome Resources disease annotations
Description: A neuroacanthocytosis characterized by absence of red blood cell Kx antigen, weak expression of Kell red blood cell antigens, acanthocytosis, compensated hemolysis, and involuntary movements that has material basis in mutation in XK on chromosome Xp21.1.
Identifier: DOID:0112107
Synonyms: MCLDS; McLeod neuroacanthocytosis syndrome; McLeod phenotype; McLeod syndrome with chronic granulomatous disease; McLeod syndrome with or without chronic granulomatous disease; Neuroacanthocytosis, McLeod Type
Parent terms: is a X-linked monogenic disease; is a neuroacanthocytosis
Evidence codes: IEA electronic annotation

Associated genes (1):
- xk (X-linked Kx blood group antigen, Kell and VPS13A binding protein): implicated via orthology, IEA based on XK (Hsa)
